Transcription factor: HOXA10 (homeobox A10)
Species: Homo sapiens
Database: ChEA3 tissue library, heart
Content: genes co-expressed with the factor in samples of this tissue

Co-expressed genes (300):
HOXA9, MCMDC2, CLVS1, TMEM184A, PLAC8, TREH, SLC5A2, HOXD11, C5orf63, CTSE, GPR37L1, CD72, LRRC74B, COXFA4L3, ZNF385C, LRRC75A, HMGB1P5, HOATZ, RP11-484L7.1, HPGD, AC241377.1, PROSER2, PAQR7, SLC30A8, FAM161B,
PITX1, CLDN10, ZYG11A, HOXA1, NUP37, TTC22, KMO, TFAP2A, MMACHC, TMA7, NKX6-2, RPL37A, AMZ2P1, CXCL14, HOXA13, CCDC74BP1, RPS21, RP11-758I14.3, FRG1HP, SH2D7, CTD-2062F14.2, KCNJ15, PDZD7, P2RX5-TAX1BP3, B3GNT4,
MTATP8P1, TIMM9, DEGS2, NACA4P, ATP6V1C2, POU5F1B, DLX6, RSPO2, GTF2IRD1P1, RP11-341N2.5, RP1-292B18.1, RP11-290O12.1, RNASEK-C17orf49, CIMIP2A, ASRGL1, RPL23AP57, RP1-296G17.3, CAPN12, FOXQ1, RP11-356M20.2, HOXC9, AC009245.3, FSCN3, GPR83, GPR78,
CNTD1, RPL23AP61, RSPH9, APOC1P1, LHFPL3, RPL23AP31, DNAH14, CATSPERH, CLEC1B, DOC2A, EGFL6, DDTL, CLUL1, GS1-309P15.4, PPP2R2B, RPL13AP7, HPCA, RP11-435I10.4, BRF2, CLDN22, SEM1, SNX10, GATC, TMEM258, FOXP3,
S100Z, AC008132.13, ZBED2, EIF5AL1, HOXC11, RPL12P13, OR7E35P, CRB1, RPL10AP6, ERN2, MED15P9, NKAIN4, RPL31P11, PABPC3, RPS23, RP11-253E3.1, RPL17-C18orf32, ATP12A, DEFA6, CRH, EME1, CST4, TCL1B, AP000568.2, RPL23AP65,
RPS19, CENATAC, MRPS18C, RPL38, RP11-312J18.5, CCDC152, GS1-393G12.13, CTD-2192J16.22, DPP10, RPS28, SNX22, SLC19A1, PCDH11Y, KLLN, DLX5, HOXB7, NEUROD1, B3GAT2, RP11-468E2.2, TMSB4Y, C1orf56, RAD9A, RPS2P55, SLC13A1, RPS2P7,
GCC1, RPL23AP38, P2RY11, EMG1, TVP23A, RP11-350G24.2, CFAP92, MNAT1, GPR87, U47924.6, SDR16C5, TEN1-CDK3, GEMIN6, RPL21P134, XKR4, NAP1L1P3, RPS27A, RASSF6, DEFB1, OXGR1, RPLP1, LDLRAD2, SYCE1L, XAGE2, RP11-529J17.3,
EGFL8, CABP7, DAQB-143M3.10, GCSH, GSTA3, TMC7, OCLN, COX7A2L, SST, RP11-179A10.2, PDGFA, SYCP3, CMTM7, RP11-542C16.2, MST1L, AC027612.6, DMRT1, UNC93A, EGFLAM, CENPW, TMEM18, RPS14, CYRIB, S100A14, HMGN1P38,
RPS4Y1, MYCBP, PMCHL1, RP11-112J1.1, PSMC1P10, ARHGEF19, SPATA17, RSRC1, GRIN3B, PRAC1, MED4, DNAAF1, ACBD3, FAM133DP, PRICKLE4, RP11-315D16.2, TNFSF15, TBCA, NBDY, VCF2, PFDN4, SNRPB2, RP11-574K11.31, LPAR4, GLCCI1,
FIMP1, SLITRK5, KAAG1, SRSF12, NR1I3, RP11-804M7.1, NUCKS1P1, RPL36A, EIF2B2, RP11-38O23.4, RP5-928E24.4, SNRPF, AL928654.7, KCNK15, RPL34, ANKS1B, PLD4, SMIM14, ECEL1P2, SNX6P1, XXBAC-BCX105D18.9, TUBA1C, NUDT17, LMX1A, ANXA2R,
FAM149B1, EMX1, RNF39, SCIN, RP11-561B11.2, CTB-96E2.2, IL18BP, ST13P5, BCAS4, AJAP1, LMNTD1, NECTIN4, TRABD2B, DMRTA2, MAGEA3, CALCB, CCDC25, UGT2B11, ZNF876P, CHRM3, ANKRD19P, SLC4A5, OR7E38P, CRISPLD1, PCMTD1P7,
RP5-961K14.2, TXNDC17, TPM4P1, XCL1, RP11-367E12.4, AICDA, BTBD9, ZNRF1, GGACT, PAGE4, NEUROD2, TOMM20L, HSH2D, RPA3, NUTF2, BEX5, WDR70, RP1-190J20.2, DPPA3, PHKG1, DDX19B, DRC11, ZNF736P9Y, AC241585.1, RPL32P34
